Organism: Caenorhabditis elegans
Source: Gene Ontology annotations
Aspect: molecular function
Evidence codes: IBA biological aspect of ancestor; IEA electronic annotation; IMP mutant phenotype; ISS sequence or structural similarity

Genes annotated directly (3):
- bli-3: enables, IMP PMID:25909649; IEA; ISS; IBA
- duox-2: enables, IEA; IBA
- wah-1 (Pyr_redox_2 domain-containing protein): enables, IBA

Genes annotated directly: enables, IEA (5):
- fmo-1 (Flavin-containing monooxygenase)
- fmo-2 (Flavin-containing monooxygenase)
- fmo-3 (Flavin-containing monooxygenase)
- fmo-4 (Flavin-containing monooxygenase)
- fmo-5 (Flavin-containing monooxygenase)

GO term: NAD(P)H oxidase H2O2-forming activity
Catalysis of the reaction: NAD(P)H + H+ + O2 = NAD(P)+ + H2O2.
Identifier: GO:0016174
Parent terms: is a oxidoreductase activity, acting on NAD(P)H, oxygen as acceptor
